PMC10036737-mmc6.xlsx-jejunum-DEGs In The Jejunum Of Chickens In High And Low DM Groups DMPK
Homo sapiens, Enrichr library Rummagene kinases

Study: PMC10036737
Set type: gene sets mined from supplementary tables of open-access papers
Resource: https://rummagene.com/

Genes (741):
ETV1, DRAXIN, SLC1A6, TTC36, CCDC28B, PRICKLE4, TMOD4, TCTA, PCDH15, BMPR1B, NTRK3, RNF152, RAI14, TMPRSS12, SLC13A3, TMEM156, BATF3, SQSTM1, THEMIS, ALPL, UBTD1, AVPI1, SLC25A48, OLFML1, RELT,
F8A2, DIRAS1, STON2, NIBAN1, MYL4, EVA1B, ABHD12B, NFX1, ZFAND2A, PCK2, USF3, PIGC, OAZ2, INSC, PTCRA, GRAP2, SDR42E2, GCG, SMPD1, L3MBTL1, PSTPIP1, DRD5, GLIPR2, SOX11, TNFRSF9,
PLA2G3, FOXE3, SERPINB5, CAPS2, NFIC, TRIM67, SLC22A15, DDIT4, TRPT1, NPAS4, PRDM5, CHDH, PLIN5, UBASH3A, DISP2, TMED3, SDHAF1, ANXA1, NT5C1B-RDH14, IL22, CACNA1D, HOXA9, HOXA7, SLC39A10, CEBPD,
CPLX4, SLC5A6, ADGRG2, LRFN1, CHL1, SYVN1, POLD4, CDHR1, ATP5IF1, SIRT5, IGF1, KCTD16, ADRA1D, BPIFB3, GZMK, CHAT, CNMD, GPR183, MED11, RRS1, IPCEF1, ADTRP, CORO2B, CD7, LRFN3,
SLC5A12, GMIP, MMRN1, THBD, RAB30, AK8, ECE2, TRARG1, PNPLA1, SLC10A2, CD2, TNFSF11, WDR55, ZBTB32, TNMD, NES, JUND, NGF, HSF4, FKBP10, ACSS3, ELF5, CYBRD1, CALB2, HRH4,
GDF9, ID3, NT5DC2, SUSD2, CD4, CDKN2A, CARD11, PKD2L2, GSDME, SPAG16, ACAT2, GRHPR, COL4A3, RIMBP3, FOXD2, SEC61A2, ABCG1, ANKEF1, SNX20, ACACB, GPR65, KL, ORMDL1, HOXA13, SATB2,
B4GALT7, ESX1, ARL5B, HLX, PUSL1, SPNS3, CST7, NR4A1, SHC2, IL21, HGH1, CXCR5, CDH22, AJAP1, SLC7A3, SPRY3, TMEM164, BCHE, AICDA, CARMIL3, GLYATL3, IMPDH2, KCNJ16, RFX6, OPRM1,
DGKD, ZNF507, PI4K2A, TBX2, TDRD12, LYZ, SLC25A1, SCIN, EVI2A, FCN1, GJB1, BLK, RHEB, DNAJB13, NEURL1B, LOXL4, WNT1, KRT5, TRAF5, ABHD14A, MGAT1, VPS16, HVCN1, CLIC6, NAPRT,
WFIKKN2, P3H3, RAD9B, NXPE3, CRP, GPR132, ZPR1, TNFRSF14, MANF, TTC39C, FOXS1, PINLYP, OTOR, TRMT10C, CALR, HOXA10, ID1, DPP10, WDFY4, CA4, GJA3, P2RX2, AQP1, G0S2, REC8,
STAT1, ASB12, CD244, GZMA, F8A1, TRIM9, GPR156, MINDY4B, PTN, MGAT4A, SCO2, CELF2, APLN, P3H2, WNT5B, COX8A, HS3ST5, BBOF1, CHCHD6, NYX, TTC16, PRKACA, DGKK, ENTPD1, BORCS6,
ASTN2, SH2D4B, ST6GALNAC3, CELSR2, TYSND1, ADAMTS4, IFITM1, KIF5C, ABCA13, CCR6, GPR35, SLC2A10, TMEM174, CSDC2, ANXA11, ECI1, FTO, FOXO6, MAFA, IRX6, CABYR, COL8A1, IGFBP5, SLC26A3, GDF11,
GOT2, MCM9, RGS22, TRIB1, CALHM6, PAX5, PCK1, PFKL, GGCX, GPR27, HOXC9, VEGFC, CABP2, AK5, ZNF366, SNAP91, NKX1-1, COQ10A, RDH5, KBTBD13, OPN4, RASGRP1, KIF6, LPCAT2, IFITM3,
SPAG1, NMBR, TM4SF1, S100A16, RRP8, GALNT3, GPR171, GPNMB, SYPL1, ADAMTS9, TWIST1, SPIC, ASCL1, TRNP1, FDXR, CHADL, IFITM5, SLC25A10, ALOX5AP, SLC8B1, GPR18, NYAP2, CDK18, CERS4, PHF21B,
UPF3A, SFT2D3, CCKAR, NSG2, TAS2R7, SCEL, SS18L1, BANK1, ADAMTS18, USP36, NQO1, MYL10, HTR3A, ECHDC3, ALOX5, TMEM59L, ADAMTSL2, LINGO3, B9D2, SPATA17, PCDH19, ARRDC2, ARHGAP15, F8A3, GRIK3,
VSIG10, CRYBA1, FABP6, HSPB9, KLHL6, ATF4, SLC35D2, IL17F, ARID5A, SLC1A1, SLC8A2, ESAM, PPIB, GPX4, FEZF2, SELENOH, UBE2M, DRD3, PLD4, GPR15, SMAGP, YARS1, SLC37A4, NPTXR, FLT3,
PRKG2, SLC25A12, L3HYPDH, SYTL2, FAM135B, SPATA2L, EMILIN1, MOGS, SAMSN1, MTHFD2, XCR1, MVK, ACTR3, COLEC10, DOCK10, KITLG, KLHL35, CCDC146, COL17A1, NOG, AUP1, PTPRC, PCYOX1L, TMEM273, TNNC2,
IL1B, FBXW9, GNAT3, MATN1, PIERCE1, TMEM35B, COL18A1, BAG3, CCL5, RHOU, STEAP4, GABRA5, TCN2, EIF1, S100B, CRABP2, ZNF831, STPG3, COL14A1, PFKM, APLNR, FNDC4, GUCY1A2, ISCU, XCL1,
OGDHL, FRMD3, LHFPL4, ELAVL4, SCUBE3, KRT15, CREB5, GRIA4, MAFF, IL18RAP, SRD5A2, CHRNB2, TSFM, CD28, FLRT1, TPPP, SLC3A1, PGAM4, STK17B, PGAP1, BOLA3, SMIM20, FCN2, MYO16, CRH,
P2RX5, LGALS3, SPTBN1, NT5C1B, F2RL3, TAGAP, LIMA1, FAM167A, ACAN, SELE, ABCC6, GMPPB, SLC27A6, ITPR1, POLR3G, OCSTAMP, CFAP74, LRRC18, PCSK9, FH, LNP1, FCHSD1, RGS1, LRTM2, HAAO,
SHISA9, XCL2, SLC2A14, CPNE9, GPR19, TAFA2, VPS37D, WFIKKN1, GALK1, RPE65, EVA1C, SLC25A5, PRR7, FTH1, PIK3CB, SYN2, PGR, NANOS1, FSD1L, CHST14, SOX7, AIFM3, PARVG, PTPRG, PISD,
KRT6C, PGAM1, TVP23A, ANKRD9, AMPD3, RAMP2, ITGA1, TRA, DRC5, DNAJC6, IDH2, FKBP11, SYCN, ARHGEF3, SIVA1, HDC, S100Z, SHE, PKIA, VEGFD, POLE4, RASL11A, SLC6A20, TMC5, REN,
TAGLN3, NOL4, GCDH, SPR, CLDN22, FAR2, RHBDL3, ANXA8, MFSD2A, UPP1, TMEM204, CD200R1L, FZD7, LRRC10B, GTF2A1L, AGTPBP1, MT3, AMT, LTA4H, RBBP7, PABPN1, ZP3, P4HTM, CRYBB3, MYRIP,
DRC12, SLC4A10, GPRIN2, ITGB8, CSF2RB, GPR82, PLIN1, TUBAL3, MRI1, IL21R, CCL1, SYN3, UROD, TNNT3, PDCD1, ENPEP, CNP, CD72, BEST2, CALHM3, DLL3, VRTN, MPV17, TNS2, ZPBP,
VPREB3, NOXO1, HAUS3, ST18, INKA1, SLC39A8, NPM2, MOGAT1, CRHBP, DOK6, ANAPC11, ADAM19, FN1, LGR5, LRRC20, PLXNA2, BRK1, PI15, RIMBP3C, FER1L6, RASGEF1B, GRAMD1B, TMEM109, HK3, JHY,
CIITA, EMID1, ANKRD39, LEFTY2, ERBB4, SLC6A14, FGF4, SLC35E4, TMEM179, CXCR4, CHCHD10, RGS13, RIMBP3B, GABRR3, TMEM98, CNTNAP5, METRN, EHD4, ABLIM2, OSGIN2, TRH, CD164L2, DNAH12, PMVK, STAP1,
TAF4B, CLXN, ERICH3, CXCL13, PCBP4, SLC2A3, EEPD1, DLGAP2, TRAC, SP5, SRA1, FBF1, IL16, MTFP1, WWOX, ANXA8L1, SLC22A23, LHFPL5, SLC5A11, CTSG, LAMP3, RASL12, P2RX7, CELF5, KLK7,
LCP2, PYCR1, TMEM170B, TMEM154, KCNJ15, PDE6C, GATA6, VWA5B2, CD200R1, LRRN3, NEDD9, MGAT5, DOCK8, TAF10, CRELD1, ELFN2, AGBL2, EXOSC6, ITGA4, CFAP126, ARTN, COX5A, TNK2, UBE2L6, NPTX1,
RETSAT, NDUFAB1, SLC39A14, LY75-CD302, USP35, MTAP, TMEM150A, GPR141, CIC, DCP2, IQGAP3, ABCB1, LY75, CEP85L, NR2F1, KIAA1549, FAM167B, PCOLCE, KCNK10, GPR68, CD247, KBTBD3, RCCD1, PRDX4, SCARA3,
NTM, APEH, LAT2, ALDH4A1, SRPRA, RLN3, LAMB3, TMIGD1, MLXIPL, KRT6A, TMEM214, PRLH, CENPQ, BDNF, PRR14L, SYT6, SLC28A3, LOXL3, CCR8, GABRB2, HAPLN3, PPP1R1C, FDPS, LBP, GALNT9,
CGREF1, CDCA3, PRR33, JAML, HYOU1, ISYNA1, USP13, KRT6B, TNIP3, ASB2, LIPE, KCNK4, DOCK2, KLHL33, PTPRO, MPP2
